Organism: Mus musculus
Source: miEAA, NPInter mature

microRNAs (2):
mmu-miR-22-3p, mmu-miR-665-3p

microRNA set: Tvp23a
